microRNA set: NHLRC4
Species: Homo sapiens
Database: miEAA, miRTarBase mature

microRNAs (9):
hsa-miR-3189-5p, hsa-miR-5685, hsa-miR-4758-3p, hsa-miR-4690-3p, hsa-miR-324-3p, hsa-miR-7108-3p, hsa-miR-1913, hsa-miR-4632-3p, hsa-miR-5699-5p
